junctional epidermolysis bullosa with pyloric atresia
Mus musculus, Rat Genome Database disease ontology annotations

A junctional epidermolysis bullosa characterized by generalized blistering at birth with congenital atresia of the pylorus and rarely of other portions of the gastrointestinal tract and that has material basis in mutations in the ITGB4 or ITGA6 genes.

Identifier: DOID:0060733
Synonyms: aplasia cutis congenita with gastrointestinal atresia; Carmi syndrome; EB-PA; EB-PA-ACC; epidermolysis bullosa junctionalis with pyloric atresia; epidermolysis bullosa with pyloric atresia
Parent terms: is a autosomal recessive disease; is a ectodermal dysplasia; is a junctional epidermolysis bullosa
Evidence codes: IAGP association of genotype and phenotype; ISO sequence orthology

Genes annotated directly (5):
- Galk1 (galactokinase 1): ISO from ClinVar PMID:10484780
- Itga6 (integrin alpha 6): ISO from CTD; ISO from OMIM; ISO from ClinVar PMID:25741868
- Itgb4 (integrin beta 4): IAGP from MouseDO; ISO from OMIM; ISO from ClinVar PMID:11251584; 1 more
- Myo6 (myosin VI): ISO from ClinVar PMID:12687499
- Plec (plectin): ISO from CTD; ISO from ClinVar PMID:25741868
